Relations of Homo sapiens FSCN2 in MSigDB transcription factor motif sets, through Pathway Commons

FSCN2 has its expression controlled by LMO2; MSX1; MYOD1; MYOG; SP1; TCF3.